G protein-coupled UDP receptor activity
Mus musculus, Gene Ontology annotations

Combining with a nucleotide and transmitting the signal to a heterotrimeric G-protein complex to initiate a change in cell activity, activated by UDP.

Identifier: GO:0045029
Parent terms: is a G protein-coupled pyrimidinergic nucleotide receptor activity
Aspect: molecular function
Evidence codes: IBA biological aspect of ancestor; IDA direct assay; IEA electronic annotation; ISO sequence orthology

Genes annotated directly (1):
- P2ry6 (pyrimidinergic receptor P2Y, G-protein coupled, 6): enables, IDA PMID:11259526; IBA; IEA; ISO
